2-oxo-4-hydroxy-4-carboxy-5-ureidoimidazoline decarboxylase activity
Xenopus tropicalis, Gene Ontology annotations

Catalysis of the reaction: 5-hydroxy-2-oxo-4-ureido-2,5-dihydro-1H imidazole-5-carboxylate + H+ = S-allantoin + CO2.

Identifier: GO:0051997
Synonyms: 4-(carbamoylamino)-5-hydroxy-2-oxo-2,5-dihydro-1H-imidazole-5-carboxylate decarboxylase activity; OHCU decarboxylase activity
Parent terms: is a carboxy-lyase activity
Aspect: molecular function
Evidence codes: IBA biological aspect of ancestor; IEA electronic annotation

Genes annotated directly (1):
- urad (ureidoimidazoline (2-oxo-4-hydroxy-4-carboxy-5-) decarboxylase): enables, IEA; IBA
